3'-phosphoadenosine 5'-phosphosulfate transport
Gallus gallus, Gene Ontology annotations

The directed movement of 3'-phosphoadenosine 5'-phosphosulfate, a naturally occurring mixed anhydride synthesized from adenosine 5'-phosphosulfate, into, out of or within a cell, or between cells, by means of some agent such as a transporter or pore.

Identifier: GO:0046963
Synonyms: 3'-phosphoadenosine 5'-phosphosulphate transport; adenosine 3'-phosphate 5'-phosphosulfate transport; PAPS transport
Parent terms: is a purine ribonucleotide transport; is a adenine nucleotide transport; is a sulfur compound transport
Child terms with annotated genes: 3'-phospho-5'-adenylyl sulfate transmembrane transport (2)
Aspect: biological process
Evidence codes: IBA biological aspect of ancestor; IEA electronic annotation

Genes annotated directly (2):
- SLC35B2 (solute carrier family 35 member B2): involved in, IBA; IEA
- SLC35B3 (solute carrier family 35 member B3): involved in, IBA
